normal histone H3-K36 trimethylation during vegetative growth
Schizosaccharomyces pombe, PomBase single-locus phenotype annotations

A cellular process phenotype observed in the vegetative growth phase of the life cycle in which trimethylation of lysine at position 36 of histone H3 is normal (i.e. indistinguishable from wild type).

Identifier: FYPO:0007347
Synonyms: normal histone H3 K36 trimethylation during vegetative growth; normal histone H3K36me3 during vegetative growth; normal histone lysine H3 K36 trimethylation during vegetative growth
Parent terms: is a normal histone methylation during vegetative growth

Genes whose perturbation gives this phenotype (2):
- cdk9 (P-TEFb-associated cyclin-dependent protein kinase Cdk9): cdk9-T120G (amino_acid_mutation, Not assayed or wild type, Chromatin immunoprecipitation experiment) PMID:32496538
- htb1 (histone H2B Htb1): htb1-K119R (amino_acid_mutation, Not assayed or wild type, Chromatin immunoprecipitation experiment) PMID:32496538
